BPGM (Homo sapiens): relations recorded in MSigDB transcription factor motif sets

BPGM has its expression controlled by GATA1; GATA6; GFI1.